Set: urokinase
Organism: Homo sapiens
Source: Harmonizome dataset GeneRIF Biological Term Annotations
Set type: biological term
Association: gene-biological term associations from literature-supported statements describing functions of genes
Measurement: association by literature curation

Genes (68):
- ITGAV (integrin subunit alpha V)
- FGR (FGR proto-oncogene, Src family tyrosine kinase)
- SERPINE1 (serpin family E member 1)
- PDGFA (platelet derived growth factor subunit A)
- CFTR (CF transmembrane conductance regulator)
- FAP (fibroblast activation protein alpha)
- AKT1 (AKT serine/threonine kinase 1)
- PRKCA (protein kinase C alpha)
- HGF (hepatocyte growth factor)
- FPR1 (formyl peptide receptor 1)
- RPS6KB1 (ribosomal protein S6 kinase B1)
- KDR (kinase insert domain receptor)
- MRC2 (mannose receptor C-type 2)
- MMP9 (matrix metallopeptidase 9)
- XPA (XPA, DNA damage recognition and repair factor)
- SFTPB (surfactant protein B)
- SREBF2 (sterol regulatory element binding transcription factor 2)
- SPP1 (secreted phosphoprotein 1)
- MAPKAPK2 (MAPK activated protein kinase 2)
- MAP2K3 (mitogen-activated protein kinase kinase 3)
- ANXA2 (annexin A2)
- ITGB1 (integrin subunit beta 1)
- PDGFB (platelet derived growth factor subunit B)
- MMP2 (matrix metallopeptidase 2)
- RAC1 (Rac family small GTPase 1)
- PXN (paxillin)
- ADAM10 (ADAM metallopeptidase domain 10)
- PON2 (paraoxonase 2)
- SREBF1 (sterol regulatory element binding transcription factor 1)
- CD82 (CD82 molecule)
- NFKB1 (nuclear factor kappa B subunit 1)
- PDGFRB (platelet derived growth factor receptor beta)
- BRAF (B-Raf proto-oncogene, serine/threonine kinase)
- VTN (vitronectin)
- PDGFD (platelet derived growth factor D)
- F3 (coagulation factor III, tissue factor)
- LAMA1 (laminin subunit alpha 1)
- TFAP2A (transcription factor AP-2 alpha)
- A2M (alpha-2-macroglobulin)
- ERCC2 (ERCC excision repair 2, TFIIH core complex helicase subunit)
- ERBB2 (erb-b2 receptor tyrosine kinase 2)
- MPO (myeloperoxidase)
- HNRNPC (heterogeneous nuclear ribonucleoprotein C)
- TP53 (tumor protein p53)
- RPSA (ribosomal protein SA)
- SMPD3 (sphingomyelin phosphodiesterase 3)
- IL1B (interleukin 1 beta)
- PLAT (plasminogen activator, tissue type)
- ITGA5 (integrin subunit alpha 5)
- ITGB5 (integrin subunit beta 5)
- CEACAM1 (CEA cell adhesion molecule 1)
- ERBB3 (erb-b2 receptor tyrosine kinase 3)
- GPLD1 (glycosylphosphatidylinositol specific phospholipase D1)
- SERPINB2 (serpin family B member 2)
- TGFB1 (transforming growth factor beta 1)
- SERPINB5 (serpin family B member 5)
- SYK (spleen associated tyrosine kinase)
- TEX101 (testis expressed 101)
- RRM2 (ribonucleotide reductase regulatory subunit M2)
- PLAU (plasminogen activator, urokinase)
- PLAUR (plasminogen activator, urokinase receptor)
- EGFR (epidermal growth factor receptor)
- HP (haptoglobin)
- ADAM9 (ADAM metallopeptidase domain 9)
- MMP1 (matrix metallopeptidase 1)
- DNAJB6 (DnaJ heat shock protein family (Hsp40) member B6)
- SERPINA5 (serpin family A member 5)
- SGK1 (serum/glucocorticoid regulated kinase 1)
